Gene list: DG(20:3n6/0:0/18:4n3)
Species: Homo sapiens
Database: Harmonizome dataset HMDB Metabolites of Enzymes
Link: http://www.hmdb.ca/metabolites/HMDB56327
Set type: metabolite
Association: protein-metabolite associations by manual literature curation
Measurement: association by literature curation

Genes (108):
AGK, AKAP13, ARAF, ARHGAP29, ARHGAP45, ARHGEF2, ARHGEF28, AWAT1, AWAT2, BRAF, CDC42BPA, CDC42BPB, CDC42BPG, CDIPT, CDS1, CDS2, CEL, CHPT1, CIT, DAGLA, DAGLB, DEF8, DGAT1, DGAT2, DGAT2L6,
DGKA, DGKB, DGKD, DGKE, DGKG, DGKH, DGKI, DGKK, DGKQ, GAL3ST1, GMIP, KSR1, KSR2, LIPC, LIPE, LIPF, LIPG, LPL, MOGAT1, MOGAT2, MOGAT3, MYO9B, PCYT1A, PGS1, PITPNM1,
PLCB1, PLCB2, PLCB3, PLCB4, PLCD1, PLCD3, PLCD4, PLCE1, PLCG1, PLCG2, PLCH1, PLCH2, PLCZ1, PLEKHM1, PLEKHM3, PLPP1, PLPP2, PLPP3, PNLIP, PNLIPRP1, PNLIPRP2, PNLIPRP3, PNPLA2, PNPLA3, PNPLA4,
PRKCA, PRKCB, PRKCD, PRKCE, PRKCG, PRKCH, PRKCI, PRKCQ, PRKCZ, PRKD1, PRKD2, PRKD3, RAF1, RAPGEF2, RASGRP1, RASGRP2, RASGRP4, RASSF1, ROCK1, ROCK2, SGMS1, SGMS2, SLC27A1, STAC3, TNS2,
TRPC3, TRPC6, TRPC7, UNC13A, UNC13B, UNC13C, VAV2, VAV3
